Gene set: abnormal immune serum protein physiology
Species: Mus musculus (genes given as human orthologs)
Database: Harmonizome dataset MPO Gene-Phenotype Associations
Description: abnormal concentration or function of circulating immune proteins (Mammalian Phenotype Ontology, MP_0002723)
Link: http://www.informatics.jax.org/searches/Phat.cgi?id=MP:0002723
Set type: phenotype
Association: gene-phenotype associations from phenotyping studies of knockout mice
Measurement: association by various assays depending on phenotype

Genes (847):
RSAD2, FCRLB, ADAM17, FYN, POU2AF1, SH2D2A, CLNK, LTB4R, PIK3C2A, GATA3, DUSP10, CD79B, TNFSF11, IL21, LGALS3, RBPJ, CBS, ITGB3, GATA1, CIITA, SOD3, IFNGR1, ATF2, NIPAL3, MPL,
MUC5AC, RUVBL2, TNFSF12, ZNF318, LECT2, TFPI, CYP7B1, IL1B, ADORA2B, IL27RA, IRAK3, CHRNA4, BBS12, ESR1, AKAP13, PTGER1, CCR10, FCER1A, COMT, PTPN6, DOK1, TNFRSF9, TLR7, ATG16L1, MALT1,
CD276, TLR1, CD22, BCL3, SH2D1B, IL17RB, CCL13, IGHM, PILRB, ID3, CD247, PDCD1LG2, KHSRP, DLL1, SERPINB1, NLRP10, TNFRSF10A, GADD45A, ZFPM1, SIRT1, TNFRSF12A, CCR1, CEBPD, FCER2, EBF1,
RO60, STAT1, LEPR, SPI1, FCER1G, LITAF, SLC15A4, ZC3H12D, FADS1, NLRC4, NFKBIE, SMG1, IFNAR1, ORAI1, C1QTNF3, NLRP3, ICAM1, LY96, PGLYRP2, FOXO1, HCK, CCR5, EPHB6, S100A9, IER3,
CD14, SUCNR1, GPR84, PGLYRP3, HSD17B11, PIK3CG, LRRC4C, CDKN1A, TNF, TNFRSF1B, B3GNT5, B3GNT2, IL2, SFTPD, NFKB1, PTTG1, TAX1BP1, GAPT, PPARGC1A, IRF8, DHX58, IL9, TNFAIP3, PIGR, GON4L,
PDE4B, IFT38, FPR2, CNPY3, BBX, XCR1, CBLB, JCHAIN, LAPTM5, IL12B, FCRLA, NMU, IRAK2, CD74, ARID3A, MAP3K14, MARK2, EBI3, IL10RB, RNF128, CLEC6A, MAP3K2, C3, MUC5B, C3AR1,
TRADD, IFNG, GABPB2, FNIP1, CXCR3, REL, NHEJ1, IFIT2, ADORA3, TYROBP, LIF, FLT3LG, CD44, HIF1A, MAP3K8, PTPN2, EFS, TGIF1, TIPE2, GPR132, LPAR2, H2AX, STK4, CLK1, LAX1,
HRH4, IRF7, TLR5, RFTN1, PRKD2, CCR2, PDLIM2, FUS, SFN, CHRNB2, IL6, RORA, KDM8, IL10RA, PGR, TBC1D10C, MAP4K5, NFATC1, OSMR, STIM1, SYTL1, IL5RA, IRF3, AGER, CHD7,
PLG, IL31RA, SPTA1, TICAM1, CLCA1, AZI2, ARRB2, IRF9, MIR155, SERPINE1, RHOG, CD80, GFI1, TNFSF13, ITGAX, NAMPT, IL12RB1, PRKAB1, SQSTM1, HR, LAT2, SLPI, RETNLB, NFE2L2, CASP4,
IL25, PGLYRP4, SOCS3, TREM2, DUSP1, IL17A, NFATC2, RUNX3, IRF4, CD28, MAPK3, NFKBIA, BTK, CPB2, SIGIRR, TNFRSF13B, TSC22D3, MOG, CD47, MEP1A, CXCL10, CYLD, DGKA, NME2, SSTR4,
RAG2, SIAE, MMP19, TRAF6, MAF, IL1R1, EGR1, IRAK1, IL17RC, CRP, SELENOK, SLAMF1, FAS, ING4, SRA1, FGR, NPY1R, IL18, TMEM79, DOCK8, MAPK14, OLFM4, IKZF3, DSG4, JAK1,
CAV1, USP18, ITGB2, INCA1, PRF1, LBP, ATF3, BLM, RCAN1, RFX5, TRIM21, ENPP2, HTRA2, HEXB, CRLF2, PIK3AP1, IL13RA1, FLG, HIVEP3, PTPRC, NFAT5, NLRP6, CCDC171, TBC1D23, TANK,
RASSF5, PIM2, ACE, CD36, POLQ, PLCL2, CD274, STAT4, TREML1, CD7, PGLYRP1, HCST, SOCS2, CLEC4F, LGMN, IL17F, PTGS2, USP21, NLRC3, BACH2, ARID5A, PYCARD, BLNK, NOS2, TNFSF4,
NOD2, IGLL1, NLRX1, CLEC4D, WIPF1, CISH, HLA-G, IL20RB, GADD45G, RNF19B, PARP1, TLR3, IRF2, IL33R, CABIN1, HSPA1B, EIF2AK4, IL10, SNX5, PPIA, PCSK1, ACKR1, DKK3, CD300A, CCAR2,
BCL2L1, SORT1, PARP14, TIMP3, TRIP10, FGA, ASH1L, PRMT8, FOXN1, SLC37A4, DUSP4, IL15, PPP3CB, ZBTB7B, RIPK2, SEMA4D, GPR65, GIMAP1-GIMAP5, CD1D, ADCY9, ANXA5, SH2D1A, COMMD3-BMI1, ADRB2, IL17C,
MMP1, SOCS1, CD200, ITGAL, CD37, PTPN22, MYO6, CSF1R, HSPB8, STING1, FLI1, SPHK1, VTCN1, FCMR, RGS1, PARG, IL27, MSTN, RAB27A, APOBEC3B, MBTPS1, LYN, TNFRSF11B, CORO1A, ARHGEF2,
HAX1, OASL, MIF, SH3BP2, MARCO, MGAT5, POU2F2, ZEB1, IGHD, CD19, TRAFD1, NFKBID, NFKBIZ, PRKCQ, TBXA2R, RAMP1, CLIC4, HMGN5, FASTK, BRD2, NFKB2, HAVCR2, JAK3, MTA2, TIGIT,
RASGRP3, UNC93B1, CACNB4, SERPINA6, TLR2, APBA3, ATG9A, GAP43, MADCAM1, HAVCR1, CLEC10A, PLAUR, NFATC2IP, CD81, TRAF3IP2, PRKCE, TNFSF13B, SHARPIN, RIGI, TNFSF14, MTA3, PDCD1, BIRC2, AIM2, RAG1,
AICDA, PLAT, IRF5, RELB, CTSE, SPP1, DEF6, CD83, SCARB1, BBS4, HLA-DMA, NLRP1, CD69, MAP4K1, CACNB3, STAT6, IGKC, FFAR2, GPR34, FLT3, REG3G, SELPLG, IL2RA, ARHGEF6, PDE4D,
IRAK4, C1QBP, SPON2, LGALS3BP, CXCL16, HSF1, BMF, CRH, HNRNPD, CUX1, B2M, MIR150, RC3H2, CD40LG, UACA, TSLP, IL18R1, TBK1, ECM1, TLR8, UNG, IFNAR2, TRAF2, SH2B2, LAIR1,
IRF1, PITX3, CXCL6, MAP3K4, NLRC5, FKBP11, TESPA1, CD72, MPZ, TLR4, HTR2C, GALNT1, APOE, SPIB, CTSC, MYBL1, STX11, SPRED1, GRN, ICOSLG, CLEC7A, TREX1, SIRT7, IDO2, NFKBIB,
MAPK8, IL4R, C5AR1, TWIST2, PLA2G2D, SKAP1, MYO1G, SYK, TICAM2, F3, DMD, PSTPIP2, IDO1, CGAS, PLAU, LIG4, TXNDC2, DUSP2, MYD88, CDH17, TIMD4, DLK1, ATP11C, BPIFA1, IFNB1,
TP53, HSP90AA1, TNFRSF18, RGS13, SH2D3C, NOD1, CHRNA7, PLA2G4A, NFIL3, AMPD3, MC4R, PVR, RNF8, SPNS2, PACSIN1, SKAP2, LTB, VIPR2, E2F1, TUSC2, ITK, LTA, PLA2G10, IL15RA, RNF168,
BANK1, CARD9, LILRB4, RASGRF2, DOCK2, MSH2, LAMA2, RASGRP1, PTGDR2, CCRL2, IL1A, FOXP3, SCTR, PDCD4, SIT1, WAS, PECAM1, RAP1A, CTLA4, ITFG2, MYSM1, ADAR, SFTPA1, NDFIP1, P2RX7,
CARMIL2, BHLHE40, MS4A2, DGKZ, SASH3, MSR1, OLR1, HSH2D, RAD50, HRH1, UXS1, KLRK1, SARM1, CCR4, IL13RA2, NCKAP1L, SIGLEC10, MBP, MAN2A1, PTGER4, ICOS, CTSS, CD300LF, MAVS, PINK1,
RGS16, GADD45B, BMAL1, GPR21, NGFR, SAMSN1, CD4, TNIP1, IL1RAP, BCL2L11, PRKDC, VAV1, LY9, GPR15, INPP5D, IKBKB, MARCHF1, PLCG2, CD79A, PRKCB, CREB3L3, IL23A, POMC, HLA-DOA, MCAM,
STK17B, SEMA4A, PIK3CD, POLB, DTX1, DHRS4, PTPN13, IL6R, IL34, ZBTB32, BATF, FCGR2B, VAV2, AVPR1A, TLR6, TNFRSF21, SELP, TRAF5, USP25, GCNT3, CASP12, DAPP1, FGG, SMAD3, FASLG,
FBN1, PPT1, CCR3, LCP2, RHBDF2, RABGEF1, APEX1, SCARF1, TRIM27, BST1, IL12RB2, PPARG, MMP28, RHBDD3, POMT1, NEDD4, ARHGEF5, LAT, TIRAP, SLAMF6, A2M, IL12A, IKBKG, SPPL2A, LY86,
PAX5, IL18RAP, TBX21, KIT, IL2RB, RELA, NLRP12, CCR6, CLEC4E, ABCG1, MTOR, BCL2L12, IL4, RIOX2, TNFRSF1A, ACP1, ADORA2A, CD40, ARHGEF1, ZAP70, MST1R, IL13, MMP9, NUP98, IL33,
LCK, ATM, EIF2AK2, CADM1, TRPV1, CCL5, HRG, MAPKAPK2, SERPINE2, IL23R, CRTAM, MIR122, CH25H, IFITM1, FCGR1A, TRPM2, FCGRT, ITPKB, CXCR4, TNFSF10, DBNL, F2RL1, MAP4K3, IL22, AIRE,
TNFRSF14, MERTK, CREBBP, AHNAK, IL36R, RIF1, TGFB1, TXK, NCOA3, TNFRSF13C, GPR183, PLCD1, ITGAD, CARD11, HDAC6, CCR7, IKZF1, KRT1, TLR9, PKN1, THBS1, BCL6, HPGDS, LGALS1, MUC2,
TYK2, CC2D1A, UNC13D, SIGLEC1, IL21R, GNAI2, BHLHE41, BCL10, FOS, VDR, RORC, F2R, IL17RA, ZC3H12A, CXCR2, XRCC6, TOLLIP, BTLA, IL1RN, CEBPB, RC3H1, THBD, SEMA4B, DRD2, TNFSF15,
SWAP70, PRAP1, MAGED1, S1PR3, IL6ST, BIRC3, TRIB1, AHR, OTUD7B, CD84, PRPSAP2, IGHG1, CD86, ACKR4, CHI3L1, TCIRG1, PBK, HLA-DQB1, FBXO11, CR2, CD180, MARCHF7, GBP5, ERAP1, IL2RG,
BAG4, G6PC2, B3GNT6, CXCL9, IL5, PPP3CA, SIRT3, LDLR, HOXC4, LEP, LTBR, IFIH1, SDC1, PRKCD, FYB1, MEFV, PELI1, HSPB1, CD200R1, LCP1, DSG3, MMP7
